tomivosertib
Homo sapiens, Probes & Drugs

Targets (5):
- EIF4E (eukaryotic translation initiation factor 4E): biochemical pActivity 8.85; cellular pActivity 8.25
- MKNK1 (MAPK interacting serine/threonine kinase 1): inhibitor; biochemical pActivity 8.62; cellular pActivity 8.66
- CLK4 (CDC like kinase 4): inhibitor; biochemical pActivity 6.1
- STK17A (serine/threonine kinase 17a): inhibitor; biochemical pActivity 6.89
- MKNK2 (MAPK interacting serine/threonine kinase 2): inhibitor; biochemical pActivity 9.0; cellular pActivity 9.0
